Set: hsa-miR-591
Species: Homo sapiens
Database: Harmonizome dataset TargetScan Predicted Nonconserved microRNA Targets
Description: microRNA 591. microRNAs (miRNAs) are short (20-24 nt) non-coding RNAs that are involved in post-transcriptional regulation of gene expression in multicellular organisms by affecting both the stability and translation of mRNAs. miRNAs are transcribed by RNA polymerase II as part of capped and polyadenylated primary transcripts (pri-miRNAs) that can be either protein-coding or non-coding. The primary transcript is cleaved by the Drosha ribonuclease III enzyme to produce an approximately 70-nt stem-loop precursor miRNA (pre-miRNA), which is further cleaved by the cytoplasmic Dicer ribonuclease to generate the mature miRNA and antisense miRNA star (miRNA*) products. The mature miRNA is incorporated into a RNA-induced silencing complex (RISC), which recognizes target mRNAs through imperfect base pairing with the miRNA and most commonly results in translational inhibition or destabilization of the target mRNA. The RefSeq represents the predicted microRNA stem-loop. [provided by RefSeq, Sep 2009] (NCBI Entrez Gene Database, 693176)
Link: http://www.targetscan.org/cgi-bin/targetscan/vert_70/targetscan.cgi?mirg=hsa-miR-591
Set type: microRNA
Association: target gene-microRNA associations predicted using nonconserved miRNA seed sequences
Measurement: association by computational motif search

Genes (250):
N4BP2L2, ABCC3, PDHA2, ASPH, KLHL23, ZNF529, FAM9A, ANKRD50, FMO5, TSLP, DPCD, GCNT1, PHOSPHO2-KLHL23, MOXD1, KLHL11, MYOC, SPRR2G, KCNK2, ZFP82, DZIP3, MS4A7, SYNPR, SPAG6, TBC1D12, RANBP3L,
CD38, ZC3H13, TECRL, PHLDA1, STAMBP, TXNDC5, FKBP1A, ZC3H12C, HYAL1, DNASE2, COPG2, SLC30A9, COA4, CNKSR3, IL7, HMCN1, ZNF146, KDR, HADH, CDO1, IRAK1, KLF4, GANAB, ARRDC4, GRIN2C,
IPPK, ZNF292, NRK, LOC100132146, ADAR, PEX5L, LMAN1, ALKBH7, TOR1B, DNAAF10, NFKBIZ, ZBED11, PGGT1B, ABCB8, PNCK, H2BC18, TMEM140, GRM3, BACH2, BORCS7, PNPLA3, TEX56P, MEP1A, VPS37A, TMX1,
CDKL2, NSD1, SYNM, CCNDBP1, OPA1, EPB41L4B, SPARC, OXGR1, EML5, PPIF, ZNF440, RBM17, TFCP2, PDLIM3, IL23R, ESS2, SLC2A8, F11R, PLA2G4F, DYNAP, AQP1, PRKCQ, FAM229B, TICRR, SIN3A,
EPHA1, DNAJC15, DOK1, MIEF1, RGS18, C18orf63, ZNF69, SLC15A4, DFFA, CCDC190, ZNF195, ROR2, HIP1, PDE11A, BTBD1, TRUB1, PCDHB6, ZNF592, PTGFR, ITGA9, FABP3, CD24, PLEKHA3, GASK1A, ANOS1,
SUSD4, B3GALT5, KRAS, MZF1, IDH3B, PRSS16, TXNL4A, GUCA2B, SLC13A1, LSS, CARD8, CBFB, BPIFB4, ZBED4, APEX2, TBC1D9, ZNF629, YIPF6, ALCAM, ADCY5, RPS6KA4, ADIPOR1, CD300LG, CD44, ZKSCAN1,
UMPS, CLIC2, WASHC2C, INSIG1, SEPTIN6, MPP2, ALDH3A2, ABCA5, NAIP, C16orf46, ZNF559-ZNF177, ZNF510, LRRC19, VANGL1, ZNF177, S1PR4, WDR26, SYNPO2, TADA2B, ASPRV1, OPRK1, IPO8, LSM14A, FBRSL1, KAT14,
ATRN, BLMH, PXDC1, EXPH5, CNP, PRR19, LY9, FOXRED2, RET, KLHL2, ZFR2, ARL6IP5, RREB1, HECTD3, DCAF12L1, NAP1L5, CASP3, HEATR6, RAB13, MSTO1, SETD5, TESK2, AK1, AKIRIN1, ADGRF5,
AP1B1, TRIM35, ZNF497, PPP3CB, TRAPPC4, P4HB, SH3RF1, ZNF84, ASB7, LIAT1, HSPA12A, TMUB2, PCDH11X, PCDH11Y, LSAMP, TECPR2, LMNTD1, MAP2, TMEM260, ZP4, SLC22A12, TGFBR1, EXOG, UBASH3A, P3H2,
KRTAP9-4, SF3A3, KRTAP9-9, COG6, NF2, UBXN10, MIER3, ISYNA1, DPY19L4, FKBP7, ASB15, ADO, KRTAP9-2, MCOLN2, ALKBH1, KRTAP9-8, MSRB3, TMEM50A, SNX11, DMTF1, PPP2R5B, PPP1R12A, TMC8, LSM14B, FBXL18
